hsa-miR-302b-3p
Homo sapiens, ENCORI (starBase), predicted sites supported by Argonaute CLIP-seq

Targets (1991):
SUN1, HP1BP3, PPP4R3B, TMEM267, PIP4P1, MTCL2, SNX5, P2RX4, DLG3, KMT2C, CLIC4, MKRN3, SATB2, ARL1, CCP110, ZFYVE21, VPS13C, TRAM2, PPP6R3, NIPAL1, ZFHX3, BICD2, SCAMP5, MCM7, FAM169A,
GNPTAB, CHMP3, ZNF512B, DIS3, PHC3, MCM3, DNAJC9, RB1, VLDLR, RBM12B, GHITM, SCML2, SSU72, G3BP2, ZBTB6, SLC16A9, CTDSPL, ZNF317, MGA, MAP4K4, SLC29A2, ANKMY2, CCDC14, TMEM123, MAN1C1,
HAUS5, PXYLP1, MIMS1, MYO19, EFCAB14, ABLIM1, FBXO10, KIF11, UBE2W, CEP120, BCL11A, UQCC6, MYBL1, CNOT6, CD99L2, SUSD6, GCNT4, ERBB3, LRRC58, SCARA5, ST8SIA2, HIF1A, HOXD8, CCDC71L, CPD,
FAM120C, BTBD7, LDLRAD3, OLIG1, YTHDC1, PURA, FAABTP, ARNT2, ZNF417, TSC22D2, USP16, FITM2, PPP4R2, MCC, CCDC3, ZNF326, THSD4, SRRT, YOD1, LCLAT1, ARHGAP31, KIF3C, SNTB2, S100A4, OGT,
HOOK3, HIVEP2, PRRG4, MTPN, SLC30A10, GNG12, STK38, ERBIN, JPT2, BACH1, CLCC1, SLC7A11, PAFAH1B1, APPL1, PTDSS1, RPRD1B, DSP, KBTBD6, DYNLT1, IQSEC2, ERGIC1, NAA25, BACE1, AKT1, NR3C1,
BUD23, PSIP1, H1-0, REPIN1, ACVR2B, E2F2, ADIPOR2, DDX3Y, BSCL2, CAAP1, TRIP11, PNKD, TMEM121B, ATRN, TVP23B, MRPL24, BBIP1, ORAI1, ZNF799, ATP11B, MCCC2, ILF3, VGLL3, NUP205, ABL2,
CLSTN1, RAD23B, PPM1L, ARL6IP1, SH2B3, TNRC18, AGO1, CRKL, OXR1, HK1, SEC23A, CCDC47, ZNF367, INO80, CHIC1, FAM177A1, UBE2B, SEMA3C, SRPRB, WIPF2, OTUD4, CPOX, PPP1R15B, GADD45B, ATL3,
SEC16A, PLSCR4, AKAP1, TNFRSF10D, CEP164, CD44, CMTM4, CDC23, SMAD5, PSMB2, AL135905.2, NFYA, USF2, B4GALT3, SC5D, TMTC2, CNNM3, CHD9, GOLGA7, TM2D2, TFAP4, USF1, CAMTA1, SAR1B, ZNFX1,
ALG6, DPP8, FANCM, PKN2, SOD2, FCHO2, BCL6, GRK3, FKTN, RDX, CBLL1, REV3L, ZCCHC24, RGS4, VAMP3, USP32, TET3, EFNB1, PTPRD, GPR12, BCCIP, S1PR1, UBTD2, IP6K1, SLC35F5,
PTPDC1, CENPQ, CAV1, POLE4, ZBTB20, ATP6V1D, UBR5, GK5, TLCD4, MECP2, LTAP1, LGALSL, ARL4C, SOX11, UBE2F-SCLY, DSTYK, TMEM181, VCP, LIMA1, CSRNP1, SQSTM1, METAP1, NICN1, MFAP3L, HYCC2,
TTC9, HPS5, SLC30A7, CREBRF, STK11, EZR, POU2F1, AZIN1, PGM2L1, PARD6B, PPP3CA, MYL12B, SVIP, THAP2, ATF7, TAX1BP1, STMP1, DCUN1D3, AC073612.1, MAML1, AP1G1, CEP170B, ITGB8, LPXN, TMEM50A,
SBNO1, CDKN2AIP, DENND2C, EIF2S1, MAP3K3, DNAJC27, IGHMBP2, PANK3, LARP4B, ITFG1, AC132217.2, RAD18, RTL8A, TMEM138, PRPF40A, CSDE1, STK35, ASB1, PSD, POFUT1, ZNF704, RPP14, CDC42EP3, ZBTB41, VWA1,
TUBB4B, DUSP2, SRSF6, PIGK, ACBD3, SETD5, CPEB2, MLXIP, PRKAB2, MBNL2, DIDO1, TTL, CTSS, AREL1, SDC1, PEAR1, LAMP2, MBNL3, CXCL6, RTN1, SKA2, GNS, EMG1, SELENOI, ZNF134,
PPP1R3D, COL4A2, CR2, VPS35, ERCC4, PLAG1, PAPOLA, ITGA4, FKBP14, STK40, PHF6, EPHA2, URGCP, FBXO21, HMBOX1, MRPL19, SYNE2, ZNF697, SRPX, PRRT3, TTYH3, SYNJ2BP, C1QTNF6, CDC37L1, TMT1A,
GALNT3, LNPEP, TXLNA, EZH2, QNG1, NPHP3, FAM3C, KLHL20, HYCC1, ZNF805, PHLPP2, ALPP, RBL1, SPRED2, SFXN2, ZNF180, POLQ, UBC, PRKCB, ST3GAL1, DNASE2, WASF3, DICER1, ANKRD50, LRRC57,
MSANTD4, PLAGL2, GIGYF1, AKAP9, GPR176, SLC22A23, PURB, GTPBP4, KIRREL1, DYNLT3, USF3, GOLM1, CCND2, TRIM8, MICU1, GRHL1, CEP170, NHLRC3, ENPP5, XPNPEP3, POLR3G, ATP13A3, DDI2, TOM1L1, CSNK1G1,
ZNF337, KLHL2, SLC40A1, HSD17B11, THEM4, CERS6, RAB11A, PKNOX1, USP30, SYAP1, STC1, CIPC, SIRPA, DDX20, USP1, STYX, ELK3, PDRG1, SPART, SIN3B, CBX7, SKIDA1, FZD4, CDC50A, VPS50,
SLC36A1, HTD2, HOXB3, SPATA2, CD46, DCBLD2, PCMTD1, CUX2, TMBIM6, RAB35, CSTB, MFAP5, CHERP, GDAP1, NOL7, DMRTA2, LTV1, SLC67A2, CROT, ZNF597, GNB5, IL1RAP, EREG, FAM117A, CARD8,
RNF145, CHAF1A, STXBP1, XRRA1, PTP4A2, ZNF627, SRGAP1, SHCBP1, MAL2, EDA2R, MAPK9, TACC1, DERL2, SP1, PI4K2A, ALDH1A3, ZNF746, HAPSTR1, POSTN, RAB31, CEP97, RNASEL, JCAD, PLEKHG1, PKD2,
ANKRD17, SLC25A36, TET2, MYO5C, BMPR2, XPO7, VANGL1, ASH1L, COL4A4, RUFY2, GOLGA1, PIK3R1, FAM168B, ZSCAN29, ADORA2B, ZNF606, ZNF791, PHF14, HELLS, SRSF8, RBBP6, ABHD3, ZBTB10, SEPTIN2, SLK,
FAM219B, COL9A3, NUAK1, CNOT12, TRIP12, FXR1, BNIP2, FOXO3, SAMTOR, PPP2R2A, DEDD, RABEP1, TMOD3, MAK16, RO60, MAP3K9, PAN3, MBD5, ENTPD5, PROX1, C18orf32, MYNN, PSAT1, THBS1, DCAF8,
LTBP2, RAPGEF5, COMMD7, ARHGAP29, SPTY2D1, RCAN1, KPNA2, TET1, EIF3M, ENPP4, MYH10, PAFAH1B2, CD69, FOXQ1, MAP4, RSF1, MSMO1, MBD2, SLC46A3, SGK3, MMD, POLK, SRSF2, PANK2, COX20,
BAG5, LIF, TASOR, BEND4, SLTM, FASTK, CENPN, CDK6, BAHD1, ACTL6A, TXNDC12, TMX3, BAZ1B, SNX9, FEZ2, GIPC2, CYBRD1, XRN2, MMP2, ZXDB, TNFRSF19, CUX1, KIT, KIF23, FEM1C,
FAM120A, EFR3A, NTN4, CCS, AVL9, CYB5R3, APH1A, WFS1, TADA2B, DCUN1D1, WDR37, TRIM71, LIN7C, HIF1AN, SLC17A5, NFAT5, ZC3H14, JRK, KLHL15, PLXNA2, NBEAL2, INO80D, PPP6R2, ARHGAP12, KLF11,
MAPK6, MAN1A1, ARHGAP24, SPRY4, PHACTR2, ZBTB7A, CUL3, SECISBP2L, TRIM44, SH3GLB1, KLHL24, CMKLR1, PTEN, RORB, THAP1, ZFP91, DDIAS, ABHD12, ZNF264, NAB1, MATCAP2, INHBE, TOMM70, NUP62, DLG5,
LAPTM4A, HECTD2, NR4A2, PREX1, FOXRED2, ERO1B, RPS6KA2, MON2, ZBTB16, SHTN1, AMPD2, ATP8B1, TMEM25, ARMH3, KCTD20, RORA, TIMP3, GUCY1A1, LONP2, C2CD2, NBL1, NRP2, SLC35E1, AP5B1, NRBP1,
TSEN2, SYBU, TEAD1, EGLN3, PALM2AKAP2, CAMSAP2, NR2C2, LIMK1, DNM1L, GABRA1, CTSB, FAM3A, POGZ, MIER3, ITPKB, TGFBR2, CAPZA1, ZSWIM4, UBN1, FRAT2, TIMM17A, CNIH1, ARHGAP5, ANGEL2, TMEM100,
PRRG1, ALKBH5, ADAM19, GALNT4, TSG101, ARPP21, EEIG1, TBCEL, ACTR1B, PDPN, SSX2IP, ZFP36L2, LARP1, FAM222B, GLCE, PFKFB3, RSRP1, OCRL, TNFRSF21, LATS2, GEN1, SOCS5, ICMT, SRSF12, GABPB1,
DKK1, USP3, CDC40, GDAP2, GID8, SH3BP5, HELZ2, PRKAA1, ITPR1, TXNIP, MRPL17, IGF1R, CNOT6L, IGDCC3, RASD1, GRHL2, CMTR2, ATXN1, MDM4, LAMP3, TLE4, LPGAT1, NCKAP5, RCAN3, MED28,
SUDS3, IRAK2, AHR, MKNK2, TGOLN2, SLC39A6, RAB12, GINM1, DDX3X, SEMA4B, CEP350, SCLY, LDLRAP1, SMARCC2, MED12L, BTF3L4, EEIG2, KBTBD2, MIDN, ARL8B, PLPP3, HMGN3, AHNAK, ATP6V0A2, PDIK1L,
RUNDC1, ITGB3, YWHAZ, RPS6KA5, PEX5L, MKLN1, ZNF236, COG5, MORF4L1, MEX3B, TNRC6A, CARHSP1, ANKRD13C, DFFA, ZBTB18, DAB2, JAKMIP1, ZBTB47, LIMD1, AL121758.1, KCTD10, FAF2, CADM2, RNF31, EIF1AD,
PNPLA3, INHBB, NCOA7, PKD1, LAMP1, ACVRL1, CMTM6, NPM1, PDPK1, SLC6A11, MAB21L1, TNRC6B, REV1, WDR1, AMOTL1, ELAVL2, ZDHHC1, CEBPZOS, GPAM, SH3BP4, AC104452.1, TRAPPC4, TCEAL1, RAB11FIP4, PCDHAC1,
TRIP10, DPYSL2, UGT8, SHOC2, KIF3B, IRF9, TMPPE, GPR158, IFNAR1, MAPK7, CEMIP2, CALD1, HNRNPUL1, CSGALNACT1, MMP14, SLC2A4RG, CMPK1, RAB11FIP5, TGFB1I1, RPN1, HADHB, HEXB, POLE3, TTLL11, SUCO,
MBNL1, DCTN4, UCHL1, GPR180, TMEM87B, NKX3-1, DYRK2, ARHGEF3, PTPN4, NETO2, SPTBN1, PUDP, PHIP, TMOD2, ARK2N, KPNA1, RNF38, TRAPPC14, FAM13A, POGLUT3, IFNAR2, MPZL1, AKTIP, RETREG3, LCORL,
ALCAM, RSL1D1, CELSR2, U2SURP, ATG101, TAGAP, SPRYD3, SFMBT1, FGD4, FRMD4A, SNRK, SERINC1, FBXO45, FBXO11, CNOT4, CEP55, APP, ECT2, HNRNPUL2-BSCL2, PDK3, MAPKAPK2, PTPN3, FAM199X, BDKRB2, CDK2AP2,
WDR36, CRYBG3, RBAK, RAB8B, PAM, MLLT1, SLC35D1, SLC25A39, LEFTY2, STX12, UGCG, SLC10A7, LUZP1, CLUH, PKIA, AC099811.2, RHOF, LHFPL2, BAZ2A, RAB22A, R3HDM1, SNX11, SAMD12, NECAP1, NCR3LG1,
SH3PXD2A, AP5S1, GIMAP5, ATXN3, NR1D2, CALCOCO2, FOXF2, NOVA1, ATG16L1, SNX8, BIRC6, DAD1, ADAR, CSRNP3, VMA12, RAB8A, TRIB1, AL445685.3, SRPK1, TLR7, WDR20, ZXDA, MAP1B, ZBTB34, CREB1,
HSP90AA1, PIP4K2A, MYO1C, SGSM2, MAP3K5, TBC1D2B, CAMK2D, NIN, CCNJ, MME, RBM25, FRS2, SIK1, CFL2, CFLAR, OSTM1, ITCH, AC093884.1, GNL3L, SHMT2, ZFYVE9, TNFSF11, ARFGEF2, DENND5B, ARMC5,
YIPF4, MARCHF7, POC1B-GALNT4, C5orf24, MXD1, USP12, DDHD1, BCL11B, RBM47, PDGFRA, TMEM183A, SPPL3, AP001273.2, ZFYVE26, UQCRC1, UBE2J1, MLLT10, LETMD1, SYK, ATE1, EPHB4, TBL1X, IRF2BP1, GOLGA3, QSER1,
RUBCN, CDS1, DDX56, INTS14, DNAJB9, NDUFAF3, PTK2, ZNF473, COX10, ADPRHL1, BTN3A1, FMNL2, CARNMT1, LARP4, TRIOBP, BTG1, HIC2, USP34, STX3, SAMD9L, AHRR, RNF150, MRI1, ACBD5, PHYHIPL,
MAP3K12, AZGP1, RBBP7, EID2B, ITGA11, TIMP2, DDX5, METTL3, RAI14, PGRMC1, ESRP1, TMEM168, TSPYL2, ZNF827, PBK, SS18L1, PPP1R21, PROSER3, BFAR, FAM8A1, MPDU1, EXPH5, SMIM12, CASP8, PIGM,
SENP1, ORMDL3, MKRN1, DUSP3, ZNRF3, TLNRD1, GATC, RPL37, TSC22D1, CACUL1, GRIN2A, RAP2C, HSD17B7, TMEM47, BTBD10, BLCAP, LIN7B, SDC2, GIMAP1-GIMAP5, MBOAT2, ACADVL, IER3IP1, POLD3, DCAF5, AC120057.2,
HIPK3, NDEL1, STX17, WAC, GOLM2, FJX1, MIGA2, RAB5B, RFX3, YWHAQ, KLF10, PEAK1, C11orf58, SGMS1, PANX1, ZBTB43, SMCR8, PPP1R16B, MYCBP2, ARFGAP2, RBSN, PHTF2, OTUD1, ITPRIPL2, MRE11,
IFNLR1, FAM13B, ZNF202, ATP2B1, EIF4B, MOB1B, DTWD2, NFIB, CAPRIN2, DHDDS, ARHGAP42, SLC50A1, SCP2, NIBAN1, SLC4A7, PRR15, NAGK, SLC5A3, PHF2, TNPO1, C9orf40, SOBP, SLAIN1, SLC7A5, KLHL12,
MFN2, MAP3K7, DHX40, RNF6, NPAT, GMCL1, ARFGEF3, UTP23, RDH11, PECAM1, NXF1, DMRT3, MLLT6, INTS6, PGAP1, DEF8, SSH1, CELF2, KDM6B, CCDC6, MCL1, IMPDH1, ACTR10, LNX2, LRATD2,
PDLIM5, TRERF1, AKAP11, MSL1, CTSA, VEGFA, GABARAP, ASF1A, SOX4, HBP1, NSD2, ENDOD1, TMEM9B, M6PR, SUZ12, MAP7, CDKN1A, CCSER2, NNAT, GATAD1, UBA52, ADD1, LASP1, MAT2A, EPAS1,
ZNF543, RAB5C, EIF5A2, SRCIN1, RLIM, STK4, PRSS23, SETD7, CAMK2N1, ASAP2, EMSY, PPP6C, RNF149, AL031708.1, PLEKHA3, WDFY3, PALS1, RPL17-C18orf32, YTHDF3, HECA, RAB10, ZBED6, F3, HPGD, IPCEF1,
CHRM3, RPA2, FAM168A, METTL14, TBC1D2, ADRB1, MEGF9, TNKS2, STAT3, FOXA1, RELL1, SERP1, GLE1, RSRC2, EPC2, RHOC, DENND10, TUBB4A, SLC38A1, RNF128, CNOT9, IRF2BP2, IRF2, GDNF, SYNM,
ANKFY1, FBXO28, NAA50, DENND11, SYT16, MNT, LRPAP1, TAOK1, APMAP, MGAT4A, UBE3C, GBF1, ATG12, TNFSF10, SLAIN2, ZDHHC9, LYPD6, GPR157, SON, MINK1, ADCY2, GATAD2B, PFN2, ZBTB4, CDC42SE2,
PTAR1, NAA40, HABP4, FRMD6, CANX, ZNF587, ZNF711, GNB4, MYSM1, SOS1, FOXP1, CRK, TNRC6C, AL136295.5, LPCAT2, SOX12, EDEM1, SFT2D2, RPL27A, AKR7A2, TIGD5, ZC3H12C, CHRNA2, SH3BGRL2, GUCY1A2,
KLHL42, ARHGEF18, ALDH1L2, DCAF7, MED9, PDCD2, NIPA1, EMC4, GIT2, PTPRG, KDM5B, RASSF2, TMEM170B, NR2C1, ATF5, INPP5F, RNF44, TIPARP, GIMAP8, MTMR4, CASP7, CCNG2, CD164, TUSC2, BCL7A,
FHIP2A, CUL1, TBC1D13, SLC16A6, SLC22A5, WEE1, EPHA7, EPHA4, UBE2K, PPP1R26, HAUS8, NUFIP2, NREP, PHACTR4, SIKE1, TUFM, ZRANB1, PAX6, PPARA, UBE2Q2, UNK, ZDHHC17, METTL4, HACD3, KIF5A,
CAMTA2, ABRAXAS2, TOLLIP, DTX3L, BMP6, MOSPD2, SMAD9, PARP1, KIF1B, MAPRE1, SNPH, BTG3, ZNF250, PDCD6-AHRR, WDFY2, GCNT3, FBLN1, OTUD7B, RASAL2, SNIP1, AQP1, CX3CL1, GAK, GAS1, ETF1,
ZNF230, PON2, AEN, LIN52, UBR3, KDM2A, FNBP1L, MAP3K2, C6orf120, GMFB, NLGN2, SKI, MTERF4, ABCG1, SLC45A4, SMOC1, PTP4A1, DNAJC5, GPR137B, ZNF724, IPO9, ATP2B4, ZNF12, BRMS1L, FRYL,
LRIG1, ZNF800, ZNF320, MFF, MTPAP, PALLD, NUP58, TCAIM, MALT1, CRIM1, LAMC1, ZMYM2, FOXK2, HNRNPUL2, QDPR, GINS1, KMT2B, CHML, USP6NL, EGFR, POLR3H, CCDC25, MAT2B, LARP1B, IKZF2,
LRRC8D, NECTIN1, SSH2, TP53INP1, XRN1, NKIRAS1, GP2, XRCC6, NHSL3, ZBTB33, MTHFR, DDOST, PAWR, TLCD3A, EP400, SASH1, SACM1L, MYLK, TCF4, TCIM, SLC25A44, XRCC2, EIF4EBP2, IGF2R, SHANK2,
PIGA, UBXN2A, RGL1, PGP, MRPS16, PAK2, KIAA1191, N4BP1, CDCA7L, NR4A3, RAPGEF2, AP1S3, BRWD1, KCNN2, VCPKMT, SYNJ2, AKAP5, ANKIB1, FBXW11, SPARCL1, MAPK1, CMTM3, SCAMP2, KLF3, TNFRSF10B,
MDM2, CALU, RNF141, SLC60A2, SLC6A8, WDR33, LDLR, PTPN9, H2AZ2, SOCS6, H2BC3, JAK1, ARHGEF17, MYCN, TRIM6, ZNF260, SLC33A1, USP46, AKIRIN1, PBX3, TRIR, SMNDC1, NCOA3, ZFPM2, MASTL,
CBFB, CD320, SLC7A2, SESN2, ZNHIT6, CIB2, RAB23, TBC1D17, MSTO1, MXI1, GID4, ARL13B, ELOVL6, EXOC8, CDC42BPB, BCOR, KIAA0513, VRK1, FNIP1, CRTC2, AAK1, ZNF468, BAMBI, SMG7, C3orf52,
BRF1, CABLES1, ACADSB, SIK3, STARD4, SRXN1, ATM, ARID4A, EPDR1, SRSF7, PFKP, TPPP, UBQLN4, FBXO31, LRP6, TUSC3, KLHL28, RASL11B, UNC5D, SLC2A4, DGCR8, MPZL2, CDCA8, CYP26B1, WDTC1,
CAMK2N2, RAN, RSBN1L, BIRC5, ABHD10, EEF2K, BHLHE41, RPRD2, SFT2D1, WDR26, AL603832.3, ABHD2, RRM2, SEC23IP, IKBIP, ANKRD52, PRRX1, WBP4, NEDD4, ZNF696, TNFAIP1, ITGA2, QKI, PPP3R1, MYT1L,
MID1, TM9SF3, DUS4L-BCAP29, SOWAHC, ADAM9, RRAGD, PXDN, KIF14, TOPORS, SLC2A3, FBXL5, DYNC1LI2, PHF23, MAP3K14, ASF1B, TBX3, ADCY1, DCLRE1B, NUP43, MTDH, URI1, NPAS2, USP53, ZKSCAN1, FGFR1,
CAND1, MRPL18, CYB5R5, PPP1R3B, PRKAR1A, PLXNA1, USP28, HEY2, CLIP4, CAPRIN1, NT5E, LYSMD3, TNFRSF11B, FBXL18, TBC1D20, COA5, ABI2, UBE2I, FMR1, SNX12, NTM, RPS6KA3, XPO6, AEBP2, ATP1B3,
SACS, EHD4, HSPA8, SEC22C, GBP3, CIP2A, SYT13, SNX25, TRAPPC10, MTUS1, SMYD2, NABP1, FYCO1, ADARB1, CHST3, FAM110C, DUT, KMT5B, F2R, KMT2E, GPR137C, TMEM127, CYB5B, TERF2IP, GCC2,
LAMTOR5, ATAD2, TSPAN9, CAPN7, YES1, JPT1, PDS5A, ACSL4, SFXN5, RSBN1, PRPF4, ARHGAP35, CLOCK, TMEM131L, PDGFB, ZNF217, MINDY2, ATMIN, GREB1, SPOPL, ARID4B, RAB3B, SGTB, OSR2, LUC7L2,
RBL2, RORC, MAPRE3, LCOR, PTCH1, ARHGAP18, SLC7A1, ANO6, WASF2, TES, DDX6, PGM5, SLC46A1, ZBTB38, ABCA1, SPARC, SERPINE1, FAM78A, COMMD6, PIK3C2A, RNMT, PIGS, RTL6, TBL1XR1, TMEM245,
GAB1, KAT6A, OGA, NXPE3, STAG1, ELK4, TWF1, GAN, CDK2, CLCN6, TSC1, PDPR, NPTXR, USP31, FOXJ3, CREB3L2, SET, NPC2, ULK1, MIGA1, USP24, GFAP, UNC93B1, RELA, FZD6,
KATNAL1, TENT5C, SMAD7, DST, COX7A2L, DNAJA2, IPO7, TAOK2, GLUL, CPNE1, CEP57, VEZT, INTS6L, GOSR1, FEM1B, IRGQ, SLC24A3, E2F3, RBBP9, MED14, NAGPA, RASGEF1A, SEMA7A, TMEM9, MRPS25,
ABCE1, RBFOX1, YME1L1, TMEM109, IGF2, SWI5, IRF1, CDH13, LMAN1, FZD3, TMEM64, SRSF10, NF2, PDCD4, HIP1R, HMGB3, AL162417.1, PRKACB, BTBD1, LUZP2, TMCC1, ARID5B, OTX1, BARX2, SMAD6,
C5, ZNF714, RNH1, AP2B1, GPBP1, MTMR3, EIF4G2, SMG1, PHF1, MAP3K1, SIRT2, PIKFYVE, MAP3K20, TIGAR, STK17B, TMF1, F2RL1, MIOS, CDC25A, KCNJ8, FKBP9, FNDC3A, TOB2, STARD7, TMEM50B,
SAP30BP, NEDD4L, ARIH1, TXNDC9, SLC25A12, TFAP2C, TANC2, SAMD10, KIF13A, CDV3, HMGA2, ZNF532, PRKAR2B, CREBZF, CXCL8, ARMC8, PALM, ZFHX4, GRAMD1A, ERCC6, APPBP2, ASB6, SVIL, SIRT3, HSPA13,
WDR82, ADCY6, GNPDA2, VHL, CCDC137, ZMYND11, MED13L, GALK2, ZNF443, NR2F2, GSE1, GPATCH8, REEP5, TEX2, ALDH5A1, FNDC3B, RALGDS, UHMK1, GATD1, GALNT17, EPS8, KLHDC10, KIF16B, RRP1B, EXOC4,
ZHX2, TRIM37, LSM14B, ESR1, CELF1, UEVLD, CHRM2, TMEM167A, BNC2, ASAP1, MTF1, SPTLC2, DAZAP2, BNIP3L, SERTAD2, MTFR2, PTPRT, E2F1, CDKN2B, CCDC93, TCF7L1, RGMB, REST, NPTX1, TMEM43,
IRF8, MED17, ATG2B, VDAC1, FHIP2B, FBXL3, BEND7, STOM, NAV2, TRIM22, CASP2, ZC3H11A, MVK, ZNF385A, GLO1, TANC1, ANK2, RC3H2, PDZD11, GPR107, APCDD1, CHURC1, FBH1, COQ7, RRN3,
JUNB, LLGL1, CRCP, MRPL43, RIC8A, FILIP1L, MARCHF8, FMNL3, TPRG1L, SNX16, PTPA, ETNK1, TLL1, UNKL, PLXND1, CCND1, ST3GAL2, HEG1, RND3, CCSAP, KIF1A, UBAP2L, ZKSCAN8, SYT1, CSNK1A1,
CREB5, STC2, RTL10, ZNF2, ZFX, RNF169, CTBP1, EZH1, GDF11, PSME4, CAPN15, CNOT7, SAMD8, LRPPRC, SPATS2, IRX4, SEPTIN9, BECN1, MYO9A, STX6, COPS8, ATG2A, NUDT11, TBC1D9, ELOA,
PPP1R9B, ITPRID2, RABGAP1, GOPC, PSD3, KEAP1, SUGP2, BROX, PGAP6, LANCL1, ANKRD54, CRYAB, MARCHF5, ERP29, NBEA, REEP3, DCUN1D4, CAPNS1, CBX1, TSKU, ZBTB5, SLC41A1, OTULIN, IQSEC1, IPO5,
NCEH1, DEK, BRI3BP, ANKRD29, HAUS6, IGF2BP1, TTPAL, TRPS1, PLCB1, ROCK2, BCL2L11, FOXJ2, ATP6V0E1, SRFBP1, KHK, ANKRD9, LGR4, NCAPG2, AGFG2, XPR1, KMT2A, RAB11FIP1, PTGFRN, ARF3, MEF2A,
CHD2, CRY2, MMP3, ARL4A, ZNF626, RGP1, NNT, MARK2, SYDE1, IPO8, CIT, RCCD1, MDFIC, UBXN7, ZNF239, JOSD1, RPL13A, GAS7, PDE4D, MIER2, SOX5, GINS4, PRNP, HSPA4L, RIT1,
VDR, MAML3, SUPT20H, MEX3D, SLF2, E2F7, RICTOR, BCL2L2, NFIA, PKMYT1, KDM1B, NEO1, CRAMP1, PIAS2, ZNF148, ARPP19
